Organism: Drosophila melanogaster
Source: GTRD 18.06
Method: at least one ChIP-seq meta-cluster of the factor in the promoter, -1000 to +100 bp from the transcription start site

Bound genes (89):
mTerf3 CG14971 MED23 alpha4GT1 Arglu1 PGAP2 CG8128 mbm Naus Tango11 rempA ScpX spn-A FBgn0051713 CG4025 CG9331 CG13894 Tpc1 CG4619 RtGEF CG8545 CG4045 CG11858 Art7 CG7950
sn mRpL42 CG12134 Apc2 fsd ECSIT Nek2 wda ninaG Rpp14a PIG-N CG17065 Karybeta3 Polr1F CG5104 Gcna nej Snap29 Srlp Rpn13 tapas CG15208 CG9302 Kdsr elgi
CG17597 sll Aos1 LBR Herp Tspo Pex11c CG11555 Clp MED18 velo crm Hph CG5554 CG14194 Tango4 lncRNA:CR42657 beta'COP disp Pex13 Rat1 CG1582 asRNA:CR45396 CtsL1 CG10274
CG7914 Vsp37A r2d2 Gmer dgt5 mRpS24 CG13365 CG43658 ema Sptz lncRNA:CR45793 La ctp Prp40

Factor: Sry-beta (Serendipity beta)
